Organism: Homo sapiens
Source: Probes & Drugs

Targets (4):
- GRIN2C (glutamate ionotropic receptor NMDA type subunit 2C): cellular pActivity 4.19
- GRIN2A (glutamate ionotropic receptor NMDA type subunit 2A): cellular pActivity 4.82
- GRIN2B (glutamate ionotropic receptor NMDA type subunit 2B): cellular pActivity 7.37
- GRIN1 (glutamate ionotropic receptor NMDA type subunit 1): cellular pActivity 4.82

Compound: PD181987
